H3K36me3 IMR90
Homo sapiens, Enrichr library Epigenomics Roadmap HM ChIP-seq

Set type: genes marked by a histone modification in a cell type, from ChIP-seq
Resource: http://www.roadmapepigenomics.org/

Genes (188):
A1BG, ABCF3, ABHD16B, ADNP, AGER, AKR7A2, AKR7A3, AKR7L, ANGPTL3, ANKMY1, ARFGAP3, B3GALT4, BCORL1, BTBD19, CD27, CLDN15, CLPTM1, CMYA5, CNTF, CPT1B, CSGALNACT1, CXCR6, CYP26B1, DDAH2, DDI1,
DNAAF2, DNAJB14, DNAJB7, DNAJC4, DNASE1L2, DQX1, EIF2B4, EIF4A1, ELF1, ELMO3, EME2, ERVFRD-1, FBXW4, FTCD, GABRR2, GIGYF1, GNB3, GPR21, GPRC5D, GZMM, HOXA5, HUS1B, IFITM2, IFITM3, IFNE,
IGFLR1, IGSF6, IKBKG, JMJD8, JTB, KCNG2, KCNJ14, KCNK7, KCTD4, KIF23, KLF14, KLHL35, KRT10, LAMTOR3, LAT, LEMD2, LRFN1, LRRC37A, LRRC37A2, LRRC37A3, LRRC37B, MAMDC4, MAP3K2, MATN1, MCCC2,
MEIS3, MEIS3P1, MEIS3P2, MGAT5, MIR103A1, MIR106B, MIR107, MIR135A1, MIR181B1, MIR181B2, MIR186, MIR18A, MIR195, MIR19A, MIR19B1, MIR20A, MIR214, MIR22, MIR25, MIR26B, MIR3064, MIR30B, MIR31, MIR32, MIR328,
MIR331, MIR369, MIR374C, MIR381, MIR410, MIR424, MIR455, MIR487B, MIR491, MIR497, MIR499A, MIR503, MIR505, MIR711, MIR877, MIR92A1, MIR93, MPHOSPH9, MSMP, NDST1, NEK9, NLK, NME3, NUAK1, NUDT13,
NUP37, OGG1, PCDHGA11, PCDHGA6, PCDHGC4, PCP2, PHLPP2, PIK3C2A, PIK3C2B, PLAC8L1, PRKD3, PRPH2, PSMC3IP, PTPRA, PUM2, RABGAP1, RC3H1, RPS15A, SECISBP2, SERPIND1, SF3B4, SHANK2, SIPA1L2, SLC10A4, SLC13A3,
SLMAP, SNHG9, SNORA62, SNORA64, SNORD33, SNORD34, SNX17, SOD2, TANC2, TAS2R3, TAS2R4, THSD4, TIAL1, TP53TG5, TSSK1A, TSSK1B, TUBB1, TUBGCP2, TULP4, UBA5, UTRN, YJEFN3, YY2, ZBED6, ZCCHC14,
ZGLP1, ZMAT2, ZNF117, ZNF490, ZNF595, ZNF609, ZNF708, ZNF716, ZNF718, ZNF726, ZNF728, ZNF732, ZNF90
